Organism: Homo sapiens
Source: Human Phenotype Ontology gene annotations (part 1 of 2)
Further genes annotated only to more specific terms: 678

Genes with this phenotype in their diseases (407):
- AASS: Saccharopinuria (ORPHA:3124, occasional); hyperlysinemia (OMIM:238700)
- ABCA5: Gingival fibromatosis-hypertrichosis syndrome (ORPHA:2026, occasional)
- ABCB7: X-linked sideroblastic anemia with ataxia (OMIM:301310, 1/1); X-linked sideroblastic anemia and spinocerebellar ataxia (ORPHA:2802, very rare)
- ABCD1: Adrenomyeloneuropathy (ORPHA:139399, occasional)
- ADA2: Sneddon syndrome (ORPHA:820, frequent)
- ADAMTSL4: Isolated ectopia lentis (ORPHA:1885, frequent)
- ADD3: cerebral palsy, spastic quadriplegic, 3 (OMIM:617008)
- ADGRV1: Genetic epilepsy with febrile seizure plus (ORPHA:36387, occasional)
- AFG3L2: Spinocerebellar ataxia type 28 (ORPHA:101109, very rare); spastic ataxia 5 (OMIM:614487, occasional)
- AIFM1: Charcot-Marie-Tooth disease X-linked recessive 4 (OMIM:310490, occasional)
- AKT1: Meningioma (ORPHA:2495, occasional)
- ALG13: ALG13-CDG (ORPHA:324422, occasional)
- ALMS1: Alström syndrome (ORPHA:64, very rare)
- ALS2: Juvenile amyotrophic lateral sclerosis (ORPHA:300605, occasional)
- ANG: Amyotrophic lateral sclerosis (ORPHA:803, frequent)
- ANXA11: inclusion body myopathy and brain white matter abnormalities (OMIM:619733, 3/11); Amyotrophic lateral sclerosis (ORPHA:803, frequent)
- AP5Z1: Autosomal recessive spastic paraplegia type 48 (ORPHA:306511, frequent)
- APOE: Alzheimer disease 4 (OMIM:606889)
- APTX: ataxia, early-onset, with oculomotor apraxia and hypoalbuminemia (OMIM:208920)
- ARL6: Bardet-Biedl syndrome (ORPHA:110, frequent)
- ARL6IP6: Cutis marmorata telangiectatica congenita (ORPHA:1556, occasional)
- ARMC5: Cushing syndrome due to bilateral macronodular adrenocortical disease (ORPHA:189427, very rare)
- ATM: Ataxia-telangiectasia (ORPHA:100, occasional)
- ATN1: Dentatorubral pallidoluysian atrophy (ORPHA:101, frequent)
- ATP13A2: CLN12 disease (ORPHA:314632, frequent); Autosomal recessive spastic paraplegia type 78 (ORPHA:513436, very frequent); Juvenile amyotrophic lateral sclerosis (ORPHA:300605, occasional)
- ATP1A3: Cerebellar ataxia-areflexia-pes cavus-optic atrophy-sensorineural hearing loss syndrome (ORPHA:1171, occasional)
- ATR: Seckel syndrome (ORPHA:808, very frequent)
- ATRIP: Seckel syndrome (ORPHA:808, very frequent)
- ATXN1: Spinocerebellar ataxia type 1 (ORPHA:98755, frequent); spinocerebellar ataxia type 1 (OMIM:164400)
- ATXN2: Amyotrophic lateral sclerosis (ORPHA:803, frequent)
- AUH: 3-methylglutaconic aciduria type 1 (OMIM:250950)
- B3GALNT2: Muscle-eye-brain disease (ORPHA:588, very frequent)
- BAP1: Meningioma (ORPHA:2495, occasional)
- BBIP1: Bardet-Biedl syndrome (ORPHA:110, frequent)
- BBS1: Bardet-Biedl syndrome (ORPHA:110, frequent)
- BBS10: Bardet-Biedl syndrome (ORPHA:110, frequent)
- BBS12: Bardet-Biedl syndrome (ORPHA:110, frequent); Bardet-Biedl syndrome 12 (OMIM:615989)
- BBS2: Bardet-Biedl syndrome (ORPHA:110, frequent)
- BBS4: Bardet-Biedl syndrome (ORPHA:110, frequent)
- BBS5: Bardet-Biedl syndrome (ORPHA:110, frequent)
- BBS7: Bardet-Biedl syndrome (ORPHA:110, frequent)
- BBS9: Bardet-Biedl syndrome (ORPHA:110, frequent)
- BDNF: Congenital central hypoventilation syndrome (ORPHA:661, occasional)
- BRAF: Noonan syndrome 7 (OMIM:613706)
- BRPF1: Distal deletion 3p syndrome (ORPHA:1620, very frequent)
- BSCL2: Progressive encephalopathy-severe neurodegeneration-lipodystrophy syndrome (ORPHA:363400, very frequent)
- CABP4 (calcium binding protein 4): Sleep-related hypermotor epilepsy (ORPHA:98784, occasional)
- CACHD1: Davis-Wells syndrome (OMIM:621566, 2/3)
- CACNA1G (calcium voltage-gated channel subunit alpha1 G): spinocerebellar ataxia type 42 (OMIM:616795)
- CCM2: Familial cerebral cavernous malformation (ORPHA:221061, occasional)
- CCNF: Amyotrophic lateral sclerosis (ORPHA:803, frequent)
- CENPE: Seckel syndrome (ORPHA:808, very frequent)
- CEP152: Seckel syndrome (ORPHA:808, very frequent)
- CEP19: Bardet-Biedl syndrome (ORPHA:110, frequent)
- CEP290: Bardet-Biedl syndrome (ORPHA:110, frequent)
- CEP295 (centrosomal protein 295): Seckel syndrome (ORPHA:808, very frequent)
- CEP63: Seckel syndrome (ORPHA:808, very frequent)
- CFAP410: Amyotrophic lateral sclerosis (ORPHA:803, frequent)
- CFAP418: Bardet-Biedl syndrome (ORPHA:110, frequent)
- CFH: hemolytic uremic syndrome, atypical, susceptibility to, 1 (OMIM:235400)
- CFHR1 (complement factor H related 1): hemolytic uremic syndrome, atypical, susceptibility to, 1 (OMIM:235400)
- CFHR3: hemolytic uremic syndrome, atypical, susceptibility to, 1 (OMIM:235400)
- CHCHD10: frontotemporal dementia and/or amyotrophic lateral sclerosis 2 (OMIM:615911, 7/8); Amyotrophic lateral sclerosis (ORPHA:803, frequent)
- CHMP2B: Amyotrophic lateral sclerosis (ORPHA:803, frequent)
- CHRM3: Prune belly syndrome (ORPHA:2970, occasional)
- CHRNA2 (cholinergic receptor nicotinic alpha 2 subunit): Sleep-related hypermotor epilepsy (ORPHA:98784, occasional)
- CHRNA4: Sleep-related hypermotor epilepsy (ORPHA:98784, occasional)
- CHRNB2: Sleep-related hypermotor epilepsy (ORPHA:98784, occasional)
- CHRNG: Autosomal recessive multiple pterygium syndrome (ORPHA:2990, occasional)
- CLCF1: Crisponi syndrome (ORPHA:1545, frequent)
- CLMP: Congenital short bowel syndrome (ORPHA:2301, frequent)
- CLN8: Northern epilepsy (ORPHA:1947, frequent)
- CMPK2: Idiopathic Basal Ganglia Calcification 10 (OMIM:621018, 2/3)
- CNBP: Proximal myotonic myopathy (ORPHA:606, occasional)
- COA3: mitochondrial complex IV deficiency, nuclear type 14 (OMIM:619058, 1/1)
- COASY: COASY protein-associated neurodegeneration (ORPHA:397725, very frequent)
- COL4A1: microangiopathy and leukoencephalopathy, pontine, autosomal dominant (OMIM:618564, 9/18)
- COQ2: multiple system atrophy (OMIM:146500, occasional)
- COQ4: Spastic Ataxia 10, Autosomal Recessive (OMIM:620666, 3/14)
- CP: Aceruloplasminemia (ORPHA:48818, frequent)
- CPA6: Genetic epilepsy with febrile seizure plus (ORPHA:36387, occasional)
- CPAP: Seckel syndrome (ORPHA:808, very frequent)
- CRH: Sleep-related hypermotor epilepsy (ORPHA:98784, occasional)
- CRLF1: Crisponi syndrome (ORPHA:1545, frequent)
- CRPPA (CDP-L-ribitol pyrophosphorylase A): Muscle-eye-brain disease (ORPHA:588, very frequent)
- CSF1R: brain abnormalities, neurodegeneration, and dysosteosclerosis (OMIM:618476, 1/4)
- CTDP1: congenital cataracts-facial dysmorphism-neuropathy syndrome (OMIM:604168)
- CTNS (cystinosin, lysosomal cystine transporter): Infantile nephropathic cystinosis (ORPHA:411629, occasional)
- CYP27A1: Cerebrotendinous xanthomatosis (ORPHA:909, frequent)
- CYP2U1 (cytochrome P450 family 2 subfamily U member 1): hereditary spastic paraplegia 56 (OMIM:615030, 1/7); Autosomal recessive spastic paraplegia type 56 (ORPHA:320411, occasional)
- CYP7B1: hereditary spastic paraplegia 5A (OMIM:270800, occasional)
- DAO: Amyotrophic lateral sclerosis (ORPHA:803, frequent)
- DARS2: leukoencephalopathy with brain stem and spinal cord involvement-high lactate syndrome (OMIM:611105, occasional)
- DCC: Horizontal gaze palsy with progressive scoliosis (ORPHA:2744, frequent)
- DCTN1: Amyotrophic lateral sclerosis (ORPHA:803, frequent)
- DCX: Lissencephaly type 1 due to doublecortin gene mutation (ORPHA:2148, very frequent)
- DDB2: Xeroderma pigmentosum (ORPHA:910, very frequent)
- DEPDC5: Familial focal epilepsy with variable foci (ORPHA:98820, occasional); Sleep-related hypermotor epilepsy (ORPHA:98784, occasional)
- DGUOK: Adult-onset multiple mitochondrial DNA deletion syndrome due to DGUOK deficiency (ORPHA:329314, occasional)
- DMD: Duchenne muscular dystrophy (ORPHA:98896, very frequent)
- DNA2: Seckel syndrome (ORPHA:808, very frequent)
- DNAJC3: juvenile-onset diabetes mellitus-central and peripheral neurodegeneration syndrome (OMIM:616192, 1/5)
- DNAJC6: Young-onset Parkinson disease (ORPHA:2828, occasional); juvenile onset Parkinson disease 19A (OMIM:615528)
- DNM1L: Autosomal dominant optic atrophy, classic form (ORPHA:98673, very rare)
- DSG4: Monilethrix (ORPHA:573, occasional)
- DZIP1L: Autosomal recessive polycystic kidney disease (ORPHA:731, very rare)
- EDN3: Congenital central hypoventilation syndrome (ORPHA:661, occasional)
- EEFSEC: neurodevelopmental disorder with progressive spasticity and brain abnormalities (OMIM:621102, 1/1)
- ERBB4: Amyotrophic lateral sclerosis (ORPHA:803, frequent)
- ERCC2: Xeroderma pigmentosum (ORPHA:910, very frequent)
- ERCC3: Xeroderma pigmentosum (ORPHA:910, very frequent)
- ERCC4 (ERCC excision repair 4, endonuclease catalytic subunit): Xeroderma pigmentosum (ORPHA:910, very frequent)
- ERCC5: Xeroderma pigmentosum (ORPHA:910, very frequent)
- ERCC6: Cockayne syndrome type 3 (ORPHA:90324, occasional)
- ERCC8: Cockayne syndrome type 3 (ORPHA:90324, occasional)
- ERLIN1: Juvenile amyotrophic lateral sclerosis (ORPHA:300605, occasional)
- FA2H: Autosomal recessive spastic paraplegia type 35 (ORPHA:171629, frequent)
- FAS: Vogt-Koyanagi-Harada disease (ORPHA:3437, very frequent)
- FBN1: Isolated ectopia lentis (ORPHA:1885, frequent)
- FBXO7: Parkinsonian-pyramidal syndrome (ORPHA:171695, frequent)
- FGD1: Aarskog-Scott syndrome (ORPHA:915, frequent)
- FGF13: Genetic epilepsy with febrile seizure plus (ORPHA:36387, occasional)
- FGFR3: Thanatophoric dysplasia type 2 (ORPHA:93274, very frequent)
- FIG4: Amyotrophic lateral sclerosis (ORPHA:803, frequent)
- FKRP: Muscle-eye-brain disease (ORPHA:588, very frequent)
- FKTN: Muscle-eye-brain disease (ORPHA:588, very frequent)
- FLNA: Congenital short bowel syndrome (ORPHA:2301, frequent)
- FTL: Neuroferritinopathy (ORPHA:157846, very frequent)
- FUS: Juvenile amyotrophic lateral sclerosis (ORPHA:300605, occasional); Amyotrophic lateral sclerosis (ORPHA:803, frequent)
- GABRA1: Dravet syndrome (ORPHA:33069, frequent)
- GABRD: Genetic epilepsy with febrile seizure plus (ORPHA:36387, occasional)
- GABRG2 (gamma-aminobutyric acid type A receptor subunit gamma2): Genetic epilepsy with febrile seizure plus (ORPHA:36387, occasional); Dravet syndrome (ORPHA:33069, frequent)
- GATM: L-Arginine:glycine amidinotransferase deficiency (ORPHA:35704, very frequent)
- GBA2: Autosomal recessive spastic paraplegia type 46 (ORPHA:320391, frequent)
- GBE1: adult polyglucosan body disease (OMIM:263570, 7/7)
- GCDH (glutaryl-CoA dehydrogenase): Glutaryl-CoA dehydrogenase deficiency (ORPHA:25, occasional)
- GDF3: Isolated Klippel-Feil syndrome (ORPHA:2345, occasional)
- GDF5: Acromesomelic dysplasia, Hunter-Thompson type (ORPHA:968, frequent)
- GDF6: Isolated Klippel-Feil syndrome (ORPHA:2345, occasional)
- GDNF: Congenital central hypoventilation syndrome (ORPHA:661, occasional)
- GJB2: Keratoderma hereditarium mutilans (ORPHA:494, frequent)
- GJC2: leukodystrophy, hypomyelinating, 2 (OMIM:608804); hereditary spastic paraplegia 44 (OMIM:613206, 2/3)
- GLA: Fabry disease (ORPHA:324, frequent)
- GLE1: Amyotrophic lateral sclerosis (ORPHA:803, frequent)
- GLRX5: Childhood-onset spasticity with hyperglycinemia (ORPHA:401866)
- GLT8D1: Amyotrophic lateral sclerosis (ORPHA:803, frequent)
- GM2A: GM2 gangliosidosis, AB variant (ORPHA:309246, very frequent)
- GMPPB: Muscle-eye-brain disease (ORPHA:588, very frequent); GMPPB-related limb-girdle muscular dystrophy R19 (ORPHA:363623, occasional)
- GNA11: Cutis marmorata telangiectatica congenita (ORPHA:1556, occasional)
- GNAS: Cushing syndrome due to bilateral macronodular adrenocortical disease (ORPHA:189427, very rare); pseudopseudohypoparathyroidism (OMIM:612463); pseudohypoparathyroidism type 1C (OMIM:612462); 1 more
- GNE: Juvenile amyotrophic lateral sclerosis (ORPHA:300605, occasional)
- GNPTAB: Mucolipidosis type III alpha/beta (ORPHA:423461, occasional); Mucolipidosis type II (ORPHA:576, frequent)
- GON7: Galloway-Mowat syndrome (ORPHA:2065, very frequent)
- GPC4: Keipert syndrome (ORPHA:2662, occasional)
- GRID2: Autosomal recessive congenital cerebellar ataxia due to GRID2 deficiency (ORPHA:363432, frequent)
- GRIN2A: Developmental and epileptic encephalopathy with spike-wave activation in sleep (ORPHA:725, frequent)
- GTPBP3: Combined oxidative phosphorylation defect type 23 (ORPHA:444013, occasional)
- HCN1: Genetic epilepsy with febrile seizure plus (ORPHA:36387, occasional)
- HEXB: Sandhoff disease, juvenile form (ORPHA:309162, frequent)
- HLA-B (major histocompatibility complex, class I, B): Reactive arthritis (ORPHA:29207, very frequent)
- HLA-DRB1: Vogt-Koyanagi-Harada disease (ORPHA:3437, very frequent)
- HMBS: LEUKOENCEPHALOPATHY, PORPHYRIA-RELATED (OMIM:620711, 2/4)
- HNRNPA1: Amyotrophic lateral sclerosis (ORPHA:803, frequent)
- HNRNPA2B1: inclusion body myopathy with early-onset Paget disease with or without frontotemporal dementia 2 (OMIM:615422, 2/5)
- HTRA1: Cerebral autosomal recessive arteriopathy-subcortical infarcts-leukoencephalopathy (ORPHA:199354, frequent); cerebral arteriopathy, autosomal dominant, with subcortical infarcts and leukoencephalopathy, type 2 (OMIM:616779, 5/10)
- HTRA2: Young-onset Parkinson disease (ORPHA:2828, occasional)
- IBA57: multiple mitochondrial dysfunctions syndrome 3 (OMIM:615330)
- IFT172: Bardet-Biedl syndrome (ORPHA:110, frequent)
- IFT27: Bardet-Biedl syndrome (ORPHA:110, frequent)
- IFT74: Bardet-Biedl syndrome (ORPHA:110, frequent)
- IKBKG: Incontinentia pigmenti (ORPHA:464, occasional)
- IRAK1: Pediatric systemic lupus erythematosus (ORPHA:93552, very rare)
- ITPR1: spinocerebellar ataxia type 29 (OMIM:117360, 4/5); Spinocerebellar ataxia type 29 (ORPHA:208513, frequent)
- KARS1: DEAFNESS, CONGENITAL, AND ADULT-ONSET PROGRESSIVE LEUKOENCEPHALOPATHY (OMIM:619196, 2/2)
- KCNC3: spinocerebellar ataxia type 13 (OMIM:605259, 14/21)
- KCND3: spinocerebellar ataxia type 19/22 (OMIM:607346, occasional)
- KCNQ2: Epilepsy of infancy with migrating focal seizures (ORPHA:293181, very frequent)
- KCNT1 (potassium sodium-activated channel subfamily T member 1): Epilepsy of infancy with migrating focal seizures (ORPHA:293181, very frequent); Sleep-related hypermotor epilepsy (ORPHA:98784, occasional)
- KDM1A: Cushing syndrome due to bilateral macronodular adrenocortical disease (ORPHA:189427, very rare)
- KIF5A: Autosomal dominant spastic paraplegia type 10 (ORPHA:100991, very rare)
- KMT2B: dystonia 28, childhood-onset (OMIM:617284, occasional)
- KRIT1 (KRIT1 ankyrin repeat containing): Familial cerebral cavernous malformation (ORPHA:221061, occasional)
- KRT81: Monilethrix (ORPHA:573, occasional)
- KRT83: Monilethrix (ORPHA:573, occasional)
- KRT86: Monilethrix (ORPHA:573, occasional)
- L1CAM: X-linked complicated spastic paraplegia type 1 (ORPHA:306617, frequent)
- LAGE3: Galloway-Mowat syndrome (ORPHA:2065, very frequent)
- LAMA1: Ataxia-intellectual disability-oculomotor apraxia-cerebellar cysts syndrome (ORPHA:370022, very frequent)
- LAMA2 (laminin subunit alpha 2): Laminin subunit alpha 2-related congenital muscular dystrophy (ORPHA:258, occasional)
- LARGE1: Muscle-eye-brain disease (ORPHA:588, very frequent)
- LARS2: Perrault syndrome 4 (OMIM:615300, 2/17)
- LBX1: Congenital central hypoventilation syndrome (ORPHA:661, occasional)
- LMNB1: Adult-onset autosomal dominant leukodystrophy (ORPHA:99027, occasional)
- LRP12: Amyotrophic lateral sclerosis (ORPHA:803, frequent)
- LRRK2: Young-onset Parkinson disease (ORPHA:2828, occasional)
- LTBP4: Duchenne muscular dystrophy (ORPHA:98896, very frequent)
- LYST: Chédiak-Higashi syndrome (ORPHA:167, occasional)
- LZTFL1: Bardet-Biedl syndrome (ORPHA:110, frequent); Bardet-Biedl syndrome 17 (OMIM:615994, 1/1)
- MAG: hereditary spastic paraplegia 75 (OMIM:616680)
- MAGEL2: Schaaf-Yang syndrome (ORPHA:398069, frequent)
- MAOA: Monoamine oxidase A deficiency (ORPHA:3057, very frequent)
- MARS2: spastic ataxia 3 (OMIM:611390, 10/23)
- MATR3: Amyotrophic lateral sclerosis (ORPHA:803, frequent)
- MEOX1: Isolated Klippel-Feil syndrome (ORPHA:2345, occasional)
- MKKS: Bardet-Biedl syndrome (ORPHA:110, frequent)
- MKS1: Bardet-Biedl syndrome (ORPHA:110, frequent)
- MT-ATP8: Kearns-Sayre syndrome (ORPHA:480, occasional)
- MT-ND5: MERRF (ORPHA:551, frequent)
- MT-RNR1: MERRF (ORPHA:551, frequent)
- MT-TF: MERRF (ORPHA:551, frequent)
- MT-TH (mitochondrially encoded tRNA histidine): MERRF (ORPHA:551, frequent)
- MT-TK: MERRF (ORPHA:551, frequent)
- MT-TL1: Kearns-Sayre syndrome (ORPHA:480, occasional); MERRF (ORPHA:551, frequent)
- MT-TP: MERRF (ORPHA:551, frequent)
- MT-TQ: MERRF (ORPHA:551, frequent)
- MT-TS1: MERRF (ORPHA:551, frequent)

Phenotype: Cognitive impairment
Abnormal cognition is characterized by deficits in thinking, reasoning, or remembering.
Identifier: HP:0100543
Synonyms: Abnormality of cognition; Cognitive abnormality; Cognitive defects; Cognitive deficits; Intellectual impairment
Parent terms: is a Abnormality of mental function
Child terms with annotated genes: Mental deterioration (398); Confusion (76); Memory impairment (167); Reduced attention regulation (571)
